Organism: Homo sapiens
Source: DIANA-TarBase v9

Targets supported by HITS-CLIP (510):
AASDHPPT, ABCA2, ABI1, ABLIM1, ABR, ACTR8, ADAM10, ADAM23, ADAMTS9, ADCY1, ADD1, ADGRB3, ADGRG1, ADGRL1, ADNP, AGO4, AHI1, AKIRIN1, ALCAM, ANKRD11, ANKRD12, ANKRD17, ANP32B, ANTXR2, AP1G1,
AP3M1, APBA2, ARF1, ARF6, ARHGAP32, ARHGDIA, ARL1, ARSL, ASB6, ASCC3, ATM, ATP1A1, ATP1A3, ATP1B2, ATP2A2, ATP2B3, ATP6V1C1, ATP6V1F, ATRNL1, ATRX, ATXN2, AUTS2, AVL9, BACE1, BCR,
BDP1, BICC1, BICD1, BOD1L1, BRPF1, C11orf96, C1QC, C2CD5, C6orf62, CABLES2, CADPS2, CALCOCO1, CALM1, CALM3, CALU, CAMTA1, CAMTA2, CAPN5, CARF, CASD1, CASP2, CBX1, CCDC97, CCND2, CCNY,
CCPG1, CDCA7, CDH2, CDS2, CEP350, CEP97, CERS6, CFAP36, CHADL, CHD4, CHD6, CHMP2B, CHMP4B, CLCN7, CLSTN3, CMSS1, CNNM2, COLGALT1, COMT, COPS4, CPNE3, CPSF1, CREBBP, CRNKL1, CS,
CSMD1, CUL5, CUX2, CYFIP1, CYFIP2, DDX1, DDX5, DEK, DGCR2, DHRS7B, DHX29, DICER1, DMD, DMXL1, DNAJC18, DNALI1, DNER, DOCK7, DPP8, DPYSL3, DST, ECI1, EDC4, EEIG1, EFHD1,
EIF3L, EIF4EBP2, EIF4G2, ELMOD1, EMC1, ENAH, ENOX1, ENSG00000254692, ENSG00000259529, ENSG00000268083, ENSG00000276418, ENSG00000285505, ENSG00000286905, ENSG00000288637, EPB41L1, ETV3, EZH1, FADS2, FAM135B, FAM168A, FAM91A1, FARS2, FASN, FASTKD4, FAT4,
FBN2, FBXL17, FBXO16, FGF12, FGFR1OP2, FHOD3, FKTN, FLT1, FMC1-LUC7L2, FOXG1, FOXK2, FRYL, FSTL4, FUBP1, FUT8, FXYD7, GANAB, GBF1, GCH1, GDI1, GFAP, GFM1, GGA2, GGT7, GIGYF1,
GLB1L3, GLCCI1, GLDN, GLG1, GLT8D1, GMFB, GNG3, GNPTAB, GPBP1L1, GPI, GPR137, GPX3, GREB1, GRIN1, GRSF1, GYS1, HBA1, HDAC3, HERC1, HEXIM1, HIF1A, HIPK1, HIVEP2, HLF, HNRNPL,
HPS5, HSPA4L, HUWE1, IARS1, ICE1, IFT27, IGFBP7, IL1R2, IL6ST, INTS1, INTS10, INTS4, IPO5, ITPR2, JAK2, JAKMIP1, JAKMIP2, KALRN, KAT6A, KAT6B, KCNC1, KCNF1, KDM1A, KDM2A, KDM2B,
KDM5A, KDM6B, KIAA0232, KIAA1549L, KIF1B, KIFAP3, KLHL15, KLHL8, KMT2C, KMT2E, KNDC1, KPNA1, KPNA6, KTN1, LAMC1, LAMP2, LETM1, LIFR, LOX, LRP1, LRP1B, LRP2, LTN1, MACF1, MAP1B,
MAP3K7, MAST1, MAST4, MATN3, MATR3, MBNL2, MBOAT2, MCM3AP, MCTP1, MED13L, MFN2, MGAT4A, MINDY2, MINK1, MMUT, MRFAP1L1, MRPL1, MRPS28, MRTFB, MSL1, MT-ND5, MYO19, MYO9A, NAA25, NAA35,
NAB1, NAMPT, NCDN, NCKIPSD, NCOA2, NDFIP1, NDFIP2, NDUFA10, NDUFS4, NEDD4L, NELL1, NEUROD6, NEXMIF, NOMO1, NOMO3, NOP53, NPTN, NR3C1, NR4A3, NRP2, NRSN2, NUDT3, NUP93, NXT2, OCRL,
OGDHL, ORMDL3, PAIP2, PAN3, PAQR8, PARN, PARP14, PC, PCDH9, PCDHGC4, PCNX1, PDCD10, PDE1B, PDZD11, PDZD2, PELI1, PER2, PFKP, PGAP4, PGM2L1, PHF6, PHLPP2, PHYHIPL, PI4KA, PIP4K2B,
PIP4P2, PIP5K1C, PITPNM3, PLAGL2, PLOD1, PLP1, PLS3, PLXNA4, PNMA1, PNMA2, POU3F2, PPARD, PPP1R10, PPP1R12A, PREX1, PRRC2C, PSMD8, PTGDR2, PTPA, PTPDC1, PTPN9, PTPRF, PTPRN2, PTPRT, PURA,
QSER1, RAB20, RAB21, RAB6B, RAD1, RAP1GDS1, RAPGEF2, RB1CC1, RBM14, RBM27, RBM27-POU4F3, RHOBTB3, RIF1, RMI1, RMND5B, RNASEH1, RNF150, RNF213, RNF26, RNF31, RPL35A, RPL37A, RPS10-NUDT3, RPS6KA2, RRAGD,
RTN3, RTN4RL2, SAMD8, SAXO6, SCIN, SCOC, SCP2, SCRT2, SCYL2, SEC23A, SELENON, SEMA3G, SEMA4C, SEMA4F, SERPINE2, SERPING1, SETD3, SF3B3, SFXN4, SGIP1, SH3KBP1, SHPRH, SIN3B, SIPA1L2, SIPA1L3,
SKI, SLC12A6, SLC19A3, SLC1A1, SLC35E1, SLC35F5, SLC44A2, SLC50A1, SLC7A1, SLC7A14, SLCO1A2, SLITRK4, SMARCA4, SMC5, SMURF1, SNRNP200, SNTB2, SNX14, SNX17, SNX6, SORL1, SORT1, SOX9, SPATA20, SPATC1L,
SPOCK1, SPTAN1, SRSF11, SRSF2, SSH2, SSX2IP, ST13, ST18, ST6GAL2, STAT3, STRN3, SYNRG, TACC2, TBCCD1, TCF25, TEAD1, TEF, TENM3, TGFBRAP1, TIMP3, TIPARP, TLE4, TLN1, TM9SF1, TMEM109,
TMEM120A, TMEM132B, TMEM138, TMEM33, TMEM8B, TNPO1, TNS1, TOM1, TOP1, TPGS2, TPST2, TRAF7, TRIM2, TRIOBP, TRMT112, TRPS1, TSC22D1, TTC21B, TUG1, TWF1, TXNIP, TYK2, UBA6, UBE2O, UBE3C,
UBE4A, UBOX5, UFM1, UQCRB, USP21, USP22, UVSSA, VAMP2, VANGL1, VEGFA, VPS13A, VPS53, VSTM2B, VWA1, WASHC5, WDFY3, WDR11, WDR44, WNT10B, XPNPEP3, XPO1, XPO6, XPOT, YLPM1, YME1L1,
YWHAZ, ZBED6, ZBTB10, ZBTB18, ZBTB44, ZDHHC13, ZFY, ZNF521, ZNF536, ZNF644

Targets supported by HITS-CLIP, PAR-CLIP (40):
PRNP, PDS5A, TPM4, PAFAH1B1, ZC3H12C, SERTAD3, LCOR, ZBTB4, SBNO1, SYNCRIP, COQ9, SLC2A1, ARHGAP39, WAC, MED13, AKAP10, ZBTB34, POGZ, FAM120A, CTDSP1, GPCPD1, ASB7, TRIM24, FOS, MARCHF7,
LARP1, GRINA, CELF1, MIEF1, NR1D2, SLC4A2, CPSF6, EIF4A2, CD63, EFR3A, LARS1, TMEM41A, WASF1, SLC2A13, TRPC4AP

Targets supported by HITS-CLIP, qCLASH (1):
PDIA3

Targets supported by PAR-CLIP (420):
PXDN, ANKRD9, RNF11, DDIT4, AAR2, SAV1, CMTR2, GPT2, VIM, NPLOC4, SLC11A2, ARMC5, ARID5B, CALM2, CRAMP1, SS18L1, TMCO1, ORMDL2, PAQR3, TBC1D13, UCK2, PURB, HACD2, PPTC7, KDM3B,
UBA1, CDK2, MBNL1, GM2A, NOL4L, CNOT1, CORO7, SNTB1, MICAL2, VCP, NHLRC2, AMMECR1, UNC119B, LIMK2, UBE2D1, DDX46, CNN3, KDM3A, MTA3, ZNF14, DHX38, GCN1, DNAJC8, NR4A2, ACAA2,
MAP7D2, ARPP19, LPCAT4, SLC22A3, GNA13, NR2C2, TGFBR2, PPRC1, WDR82, PFKM, GFRA2, UHMK1, ZFP36L2, PCSK9, TARS2, SKIL, NOL9, DLG1, CLDND1, UBAC2, CLN6, AGO3, TOB2, SMG1, SCAF11,
PRKAR2A, SLC45A4, DHX15, SLC35A5, SERPINH1, CANX, EYA3, SUCO, BMI1, ZRANB1, ANGEL2, AVPI1, CHPF2, EEIG2, VPS45, GORAB, RRP9, PIGS, ZCCHC14, RASSF1, EMILIN2, PRMT5, HMGB2, VGLL4, TMEM147,
SPATA2, ANKH, CA12, CENPT, CCNA2, CEP170B, CHD1, USP31, RBM26, CHTF8, HYAL2, PPP6C, ATL3, ATXN7L3B, UQCRC1, CNOT9, PXDC1, KIF2C, ZFYVE26, BCL11A, GATA6, MYPOP, RPAP3, IMPDH2, PGM1,
CAPRIN1, ARHGEF40, REEP4, CERS2, RAD21, SLC17A7, MSH6, ASF1B, RNF111, NOC2L, SLC25A28, CSDE1, GTPBP2, TMEM258, ADAR, TNRC6B, TRAM2, SSRP1, DENND1B, SLC5A3, PLEKHO2, DUSP14, UFD1, COPZ1, RBBP6,
YOD1, TOR1B, RFXAP, CHCHD10, ATXN1, STK35, HSP90AB1, SPTLC2, ELK1, AMBRA1, CEPT1, CPEB4, HOXD9, ACSL4, SLC29A2, HDGF, MIER3, FAT1, CCND1, SIK1, CLN3, UBR3, TRAM1, TMEM214, NIF3L1,
NUDT21, DELE1, VPS28, MYDGF, SMC4, MTF1, AGO2, ELOVL6, RPRD2, TRAPPC4, E2F4, NOTCH2, DVL3, COX15, RFX7, EXTL3, RPS6, NACC1, DTWD1, TES, RAB5C, CAV1, UNC50, SEC24C, TTBK2,
RHBDL3, PHLPP1, TTPAL, DNAJC15, WIZ, SLC25A36, MPDU1, ZNF800, G3BP1, MOSMO, LITAF, ATL2, PRSS23, CKB, CDK6, ARB2A, CHD7, TPRA1, TMEM184B, WDR26, KMT2A, PAPPA, MMP13, GTF3C2, PPP2R5E,
CCNG1, RALGAPB, NPEPPS, PICALM, GPATCH1, PROSER3, GSE1, CCNB1, PRDX3, DYRK2, GATAD2A, ERMP1, LSM8, AFG3L2, PPP2CA, H1-4, EMSY, TANC1, ARF4, DUSP18, PABPC4, SBNO2, PANK1, LINC02693, ATF1,
ASCC2, MRFAP1, RCOR1, MRPL42, JMJD8, MEF2D, MTCL2, DEGS1, SLC7A7, CSE1L, SMOX, PTDSS1, LYSMD1, APOBEC3C, TMED10, MAP3K9, LDAH, EXT2, CCDC137, TROAP, XPO7, C19orf53, FBXW7, LBR, CSMD3,
ADGRE5, HIKESHI, BUB1B, RYBP, PPP1CA, ANK2, B3GALNT2, MARCHF5, TYSND1, MRPL15, SLC39A10, KCMF1, NFIB, B4GALT5, NUFIP2, RPTOR, SSR2, CDC123, ANKRD13C, PDE3A, CLPP, PRKAA1, RPS4X, NDUFAF5, RNF10,
PLAU, CRKL, UNKL, MRPL37, ADORA2B, MED24, KMT2B, ENSA, CBS, PSMB2, EVA1C, KMT5A, ATF7, RAB11A, GTF2E2, SSR3, TRIB1, PCGF5, DOLPP1, SF1, EIF2S1, HYCC2, TMEM154, UBXN7, NUCLEOLIN,
PLPP3, STT3B, CSF1, MED28, SNAPC2, SH2D4A, ZDHHC7, STK38L, KMT2D, NRAS, SHC1, NUSAP1, E2F3, RNF24, BDH2, EXOC7, LRP8, PLEC, RPL11, DEPDC1, LETMD1, AMOTL1, KLF7, SKP2, MRPS35,
SRPRA, CAND1, MARCHF2, NUDT22, ACTB, SLC16A1, NEK6, CDIN1, EI24, RHOBTB1, RNF41, CLUH, VPS39, REEP5, ZFC3H1, SETD1B, RORA, SNU13, CUL3, MRPS18A, YWHAH, RAD51D, TLE2, RBM3, ACVR1B,
DAZAP2, SEPTIN2, LUZP1, ETS2, GNA12, PMP22, ARID2, CD83, CDK12, SUPT16H, AP3S1, AARS1, CARHSP1, CTDSPL2, NCOA6, CBX5, FOXP1, RPN1, WDR33, PSMG1, CD4, GON4L, MRPL3, LPP, AKR1B1,
ZZZ3, CLOCK, MTDH, CREBZF, ERC1, ZFP36, SDCBP, CYB5B, TRIM52, PCNX3, HIVEP1, EEF2, BTBD3, KLF13, ICMT, ABCF2, APP, CUL4A, PHLDB3, GPD2

Targets supported by qCLASH (2):
ALG3, UBE2G1

microRNA: hsa-miR-873-5p
